pericentriolar material
Mus musculus, Gene Ontology annotations

A network of small fibers that surrounds the centrioles in cells; contains the microtubule nucleating activity of the centrosome.

Identifier: GO:0000242
Parent terms: is a cellular anatomical structure; part of centrosome
Aspect: cellular component
Evidence codes: IBA biological aspect of ancestor; IDA direct assay; IEA electronic annotation; ISO sequence orthology; ISS sequence or structural similarity

Genes annotated directly (20):
- Cep192 (centrosomal protein 192): is active in, IBA | located in, IDA PMID:18207742
- Nin (ninein): is active in, IBA | located in, ISO
- Tiam1 (T cell lymphoma invasion and metastasis 1): located in, IDA PMID:23533177
- Tcp1 (t-complex protein 1): located in, IDA PMID:12915127
- Rac1 (Rac family small GTPase 1): located in, IDA (part of cochlear inner hair cell; part of cochlea) PMID:23533177
- Hook3 (hook microtubule tethering protein 3): located in, IDA PMID:20152126
- Nedd1 (neural precursor cell expressed, developmentally down-regulated gene 1): located in, IDA PMID:18239929
- Cep85l (centrosomal protein 85-like): located in, IEA; ISO
- Akap9 (A kinase anchor protein 9): located in, IDA PMID:12840069
- Rabl2 (RAB, member RAS oncogene family-like 2): located in, ISO
- Tubg2 (tubulin, gamma 2): located in, IDA PMID:12840069; IEA
- Pcm1 (pericentriolar material 1): located in, IDA PMID:20152126; IDA (part of cochlear inner hair cell; part of cochlea) PMID:23533177
- Tubg1 (tubulin, gamma 1): located in, IDA PMID:12840069; IDA PMID:18239929; IEA
- Cdk5rap2 (CDK5 regulatory subunit associated protein 2): is active in, IBA | located in, ISS; IEA; ISO
- Tnks2 (tankyrase, TRF1-interacting ankyrin-related ADP-ribose polymerase 2): located in, ISO
- Pcnt (pericentrin (kendrin)): located in, IDA (part of camera-type eye photoreceptor cell; part of retina) PMID:22031837
- Nek1 (NIMA (never in mitosis gene a)-related expressed kinase 1): located in, IEA; ISO
- Bbs9 (Bardet-Biedl syndrome 9): located in, ISO; IEA
- Kansl1 (KAT8 regulatory NSL complex subunit 1): located in, ISS; ISO
- Dync2i1 (dynein 2 intermediate chain 1): is active in, IBA | located in, IEA

Genes annotated directly: located in, ISS; IEA; ISO (5):
Bbs4, Cep152, Cep85, Dyrk3, Lck
